Organism: Homo sapiens
Source: Harmonizome dataset DGIdb Drug Targets 2026
Set type: drug
Association: protein-drug associations by data aggregation and curation
Measurement: association by data aggregation

Genes (16):
- SOD1 (superoxide dismutase 1)
- TAT (tyrosine aminotransferase)
- NOP2 (NOP2 nucleolar protein)
- PTPN7 (protein tyrosine phosphatase non-receptor type 7)
- F2RL1 (F2R like trypsin receptor 1)
- IL17A (interleukin 17A)
- LDLR (low density lipoprotein receptor)
- HSP90AB1 (heat shock protein 90 alpha family class B member 1)
- MRPL36 (mitochondrial ribosomal protein L36)
- RPSA (ribosomal protein SA)
- HSP90AA1 (heat shock protein 90 alpha family class A member 1)
- CYP2C9 (cytochrome P450 family 2 subfamily C member 9)
- CYP2C19 (cytochrome P450 family 2 subfamily C member 19)
- CYP1A2 (cytochrome P450 family 1 subfamily A member 2)
- CYP2D6 (cytochrome P450 family 2 subfamily D member 6 (gene/pseudogene))
- CYP3A4 (cytochrome P450 family 3 subfamily A member 4)

Gene list: TETRACYCLINE
A broad-spectrum polyketide antibiotic produced by the Streptomyces genus of actinobacteria. (Chemical Entities of Biological Interest Ontology, CHEBI_27902)
Link: https://dgidb.org/results?searchType=drug&searchTerms=TETRACYCLINE
